# eukaryotic 48S preinitiation complex

Organism: Mus musculus
Source: Gene Ontology annotations
Aspect: cellular component
Evidence codes: IBA biological aspect of ancestor; IEA electronic annotation; ISO sequence orthology

The protein-ribosome-tRNA complex that has just recognized the start codon of a capped mRNA. It is composed of the small ribosomal subunit, eukaryote initiation factors (eIF) eIF3 complex, eIF1, eIF1A, eIF2-GDP, eIF4 complex and initiatior-methionine-tRNA. Recognition of the start codon triggers downstream steps in the pathway, including eIF1 dissociation; Pi release from eIF2; and conversion to the closed, scanning-arrested conformation of the PIC.

Genes annotated directly (3):
- Eif1 (eukaryotic translation initiation factor 1): part of, IEA; ISO
- Eif1ax (eukaryotic translation initiation factor 1A, X-linked): part of, ISO
- Eif2s1 (eukaryotic translation initiation factor 2, subunit 1 alpha): part of, IBA

Genes annotated directly: part of, IEA (14):
Eif3a, Eif3b, Eif3c, Eif3d, Eif3e, Eif3f, Eif3g, Eif3h, Eif3i, Eif3j1, Eif3j2, Eif3k, Eif3l, Eif3m

Identifier: GO:0033290
Synonyms: eukaryotic 48S pre-initiation complex
Parent terms: is a cytosolic translation preinitiation complex
